MP_LIPOFUSCINOSIS
Mus musculus, MSigDB 2026.2.Mm, Mammalian Phenotype Ontology

accumulation of intracellular autofluorescent material, in the form of brownish fatty pigment, in lysosomes as a normal part of senescence or aging

Exact source: MP:0008842

Members (21):
Atp13a2, Ccr2, Ppt2, Abca4, Grn, Gba1, Cmya5, Slc6a8, Ppargc1a, Ppt1, Fuca1, Lrrk2, Glmp, Sirt7, Wdr45, Cers1, Ccl2, Nhlrc1, Gt(ROSA)26Sor, Vps35, Tmem135
